Organism: Homo sapiens
Source: miEAA, GO Annotations indirect mature

microRNAs (12):
hsa-miR-198, hsa-miR-29b-1-5p, hsa-miR-335-5p, hsa-miR-3620-3p, hsa-miR-4292, hsa-miR-4793-3p, hsa-miR-504-5p, hsa-miR-555, hsa-miR-6742-3p, hsa-miR-6791-5p, hsa-miR-6861-5p, hsa-miR-7703

microRNA set: response to interleukin-9 (GO:0071104)
